positive regulation of gonadotropin secretion
Rattus norvegicus, Gene Ontology annotations

Any process that activates or increases the frequency, rate or extent of the regulated release of a gonadotropin.

Identifier: GO:0032278
Synonyms: positive regulation of gonadotrophin secretion; up regulation of gonadotropin secretion; up-regulation of gonadotropin secretion; upregulation of gonadotropin secretion
Parent terms: is a regulation of gonadotropin secretion; is a positive regulation of hormone secretion; is a positive regulation of multicellular organismal process
Regulates: positively regulates gonadotropin secretion
Child terms with annotated genes: positive regulation of luteinizing hormone secretion (5); positive regulation of follicle-stimulating hormone secretion (5)
Aspect: biological process
Evidence codes: IEA electronic annotation; IMP mutant phenotype; ISO sequence orthology

Genes annotated directly (4):
- Gnaq (G protein subunit alpha q): involved in, IEA; ISO
- Kiss1 (KiSS-1 metastasis-suppressor): involved in, ISO
- Kiss1r (KISS1 receptor): involved in, ISO
- Npy2r (neuropeptide Y receptor Y2): involved in, IMP PMID:11711887

Further genes annotated to more specific terms (6):
Acvr2a Foxl2 Inhbb Lep Smad4 Tacr3
